IDARUBICIN
Homo sapiens, DSigDB

Evidence: ChEMBL activity

Targets (14):
- APEX1 (apurinic/apyrimidinic endodeoxyribonuclease 1): Potency 14125.4 nM; Potency 15848.9 nM
- ATAD5 (ATPase family AAA domain containing 5): Potency 5802.4 nM; Potency 580.2 nM
- BLM (BLM RecQ like helicase): Potency 12589.3 nM
- CBX1 (chromobox 1): Potency 39810.7 nM
- DRD1 (dopamine receptor D1): Potency 2909.1 nM; Potency 11220.2 nM
- EHMT2 (euchromatic histone lysine methyltransferase 2): Potency 12589.3 nM; Potency 13371.4 nM
- FEN1 (flap structure-specific endonuclease 1): Potency 26679.5 nM
- HTT (huntingtin): Potency 631.0 nM
- MAPT (microtubule associated protein tau): Potency 3548.1 nM
- MPHOSPH8 (M-phase phosphoprotein 8): Potency 28183.8 nM
- MTOR (mechanistic target of rapamycin kinase): Potency 2328.1 nM; Potency 414.0 nM
- POLB (DNA polymerase beta): Potency 14125.4 nM
- RECQL (RecQ like helicase): Potency 11220.2 nM; Potency 35481.3 nM; Potency 28183.8 nM
- THRB (thyroid hormone receptor beta): Potency 44668.4 nM
